Organism: Homo sapiens
Source: DSigDB
Evidence: ChEMBL activity

Targets (3):
- KDM4A (lysine demethylase 4A): Potency 22387.2 nM
- BAZ2B (bromodomain adjacent to zinc finger domain 2B): Potency 56234.1 nM
- KDM4E (lysine demethylase 4E): Potency 4466.8 nM

Compound: 3,4-Dihydroxybenzaldehyde
